Organism: Homo sapiens
Source: Enrichr library Jensen DISEASES Experimental 2025
Set type: genes associated with a disease
Resource: http://diseases.jensenlab.org/

Genes (94):
- PHETA1 (PH domain containing endocytic trafficking adaptor 1)
- ARC (activity regulated cytoskeleton associated protein)
- ZBTB20 (zinc finger and BTB domain containing 20)
- SLC50A1 (solute carrier family 50 member 1)
- LYNX1 (Ly6/neurotoxin 1)
- SH2B3 (SH2B adaptor protein 3)
- PTGER4 (prostaglandin E receptor 4)
- OBP2B (odorant binding protein 2B)
- OARD1 (O-acyl-ADP-ribose deacylase 1)
- CHEK2 (checkpoint kinase 2)
- TTC28 (tetratricopeptide repeat domain 28)
- MSTO1 (misato mitochondrial distribution and morphology regulator 1)
- APOA5 (apolipoprotein A5)
- DEFB123 (defensin beta 123)
- LY6K (lymphocyte antigen 6 family member K)
- RPL37 (ribosomal protein L37)
- ECRG4 (ECRG4 augurin precursor)
- SLC14A1 (solute carrier family 14 member 1 (Kidd blood group))
- PTPDC1 (protein tyrosine phosphatase domain containing 1)
- APOA1 (apolipoprotein A1)
- MTX1 (metaxin 1)
- RPL7A (ribosomal protein L7a)
- SCAMP3 (secretory carrier membrane protein 3)
- BNIP1 (BCL2 interacting protein 1)
- TNFRSF17 (TNF receptor superfamily member 17)
- MUC1 (mucin 1, cell surface associated)
- STC2 (stanniocalcin 2)
- TSPO2 (translocator protein 2)
- JRK (Jrk helix-turn-helix protein)
- HSCB (HscB mitochondrial iron-sulfur cluster cochaperone)
- HCN3 (hyperpolarization activated cyclic nucleotide gated potassium channel 3)
- DEFB121 (defensin beta 121)
- NOC3L (NOC3 like DNA replication regulator)
- TRIM46 (tripartite motif containing 46)
- CLK2 (CDC like kinase 2)
- BUD13 (BUD13 spliceosome associated protein)
- SIGLEC15 (sialic acid binding Ig like lectin 15)
- SLMAP (sarcolemma associated protein)
- PKLR (pyruvate kinase L/R)
- NCK2 (NCK adaptor protein 2)
- NKX2-5 (NK2 homeobox 5)
- GSPT1 (G1 to S phase transition 1)
- ZPR1 (ZPR1 zinc finger)
- GBGT1 (globoside alpha-1,3-N-acetylgalactosaminyltransferase 1 (FORS blood group))
- EML4 (EMAP like 4)
- ASH1L (ASH1 like histone lysine methyltransferase)
- REM1 (RRAD and GEM like GTPase 1)
- SNX29 (sorting nexin 29)
- ALK (ALK receptor tyrosine kinase)
- XBP1 (X-box binding protein 1)
- SLURP1 (secreted LY6/PLAUR domain containing 1)
- COX7A2L (cytochrome c oxidase subunit 7A2 like)
- THEM6 (thioesterase superfamily member 6)
- SIK3 (SIK family kinase 3)
- DPM3 (dolichyl-phosphate mannosyltransferase subunit 3, regulatory)
- RSL1D1 (ribosomal L1 domain containing 1)
- BARX1 (BARX homeobox 1)
- LYPD2 (LY6/PLAUR domain containing 2)
- CCDC117 (coiled-coil domain containing 117)
- TBC1D12 (TBC1 domain family member 12)
- MED22 (mediator complex subunit 22)
- APOC3 (apolipoprotein C3)
- EPG5 (ectopic P-granules 5 autophagy tethering factor)
- ANKRD50 (ankyrin repeat domain 50)
- CDCA7L (cell division cycle associated 7 like)
- CLIP4 (CAP-Gly domain containing linker protein family member 4)
- THBS3 (thrombospondin 3)
- PLCE1 (phospholipase C epsilon 1)
- NSUN3 (NOP2/Sun RNA methyltransferase 3)
- PRKAA1 (protein kinase AMP-activated catalytic subunit alpha 1)
- EFNA1 (ephrin A1)
- DEFB118 (defensin beta 118)
- DDX52 (DExD-box helicase 52)
- APOA4 (apolipoprotein A4)
- CARD6 (caspase recruitment domain family member 6)
- KRTCAP2 (keratinocyte associated protein 2)
- HNF1B (HNF1 homeobox B)
- UNC5CL (unc-5 family C-terminal like)
- APOBEC2 (apolipoprotein B mRNA editing enzyme catalytic subunit 2)
- UXS1 (UDP-glucuronate decarboxylase 1)
- SURF6 (surfeit 6)
- PSTPIP2 (proline-serine-threonine phosphatase interacting protein 2)
- CREBRF (CREB3 regulatory factor)
- PSCA (prostate stem cell antigen)
- LRFN2 (leucine rich repeat and fibronectin type III domain containing 2)
- DEFB124 (defensin beta 124)
- DEFB119 (defensin beta 119)
- CUX2 (cut like homeobox 2)
- SLURP2 (secreted LY6/PLAUR domain containing 2)
- TTC33 (tetratricopeptide repeat domain 33)
- NFYA (nuclear transcription factor Y subunit alpha)
- SP4 (Sp4 transcription factor)
- DNAH11 (dynein axonemal heavy chain 11)
- FDPS (farnesyl diphosphate synthase)

Gene list: STOMACH DISEASE
